Anion Binding (GO:0043168)
Homo sapiens, Enrichr library GO Molecular Function 2026

Set type: genes annotated to a Gene Ontology molecular function
Resource: http://www.geneontology.org/

Genes (398):
ABAT, ABCD1, ABCG1, ACADL, ACADVL, ACCS, ACE, ACOX1, ACOX2, ACOX3, ACOXL, ACSS2, ACTA1, ADAP1, ADAP2, ADCY10, ADH7, ADSS1, ADSS2, AGXT, AIDA, AIFM2, AK8, AKR1C1, AKR1C2,
AKR7A3, AKT1, ALB, ALDH1A1, ALDH1A3, AMY1A, AMY1B, AMY1C, AMY2A, ANXA13, ANXA8, AOX1, APPL1, APPL2, APRT, ARAP1, ARAP2, ARAP3, ARF6, ARFIP1, ARFIP2, ARHGAP9, ARL3, ARL8B, ASTN2,
ATP13A2, ATP5F1A, ATP5F1D, BCAS3, BLTP2, BTK, C2CD2L, CBR3, CBR4, CBS, CCDC88A, CERT1, CFAP45, CHST14, CIDEA, CIDEC, CISD1, CLVS1, CLVS2, CNBD2, CNGA1, CNGA2, CNGA3, CNGA4, CNGB1,
CNGB3, COMMD1, COQ8A, CPTP, CRYL1, CRYZ, CTH, CYBB, CYTH2, CYTH3, DAB2IP, DAPP1, DECR1, DEPTOR, DHFR, DLD, DNM1, DPYD, DUOX1, DUS2, DYNC1LI1, ERN1, ESYT1, ESYT2, ESYT3,
ETFA, ETFDH, EXOC8, FBP1, FCHO2, FCHSD2, FERMT2, FES, FOXRED2, FUNDC2, FUZ, G6PC1, GAB2, GBF1, GBP1, GCDH, GCLC, GEM, GFER, GLE1, GLTP, GLTPD2, GLUD1, GLUD2, GMDS,
GNAI1, GNAI3, GNAT1, GOLPH3, GOLPH3L, GRAMD1B, GRAMD2A, GRB7, GRHPR, GSDMA, GSDMB, GSDMC, GSDMD, GSR, HACL2, HADH, HAO1, HCN1, HIF1AN, HIP1, HIP1R, HMGCR, HPGD, HRAS, HSD17B1,
HSD17B8, ING2, INTU, IQGAP1, IQGAP2, ITPR1, ITPR2, ITPR3, IYD, JPH2, KCNAB1, KCNH1, KDM1A, KDSR, KIF16B, LANCL2, LAPTM4B, LBR, LCN1, LDHD, LONP1, MAPKAP1, MAPT, MARK1, MCF2L,
ME1, ME3, MICALL1, MIEF1, MITD1, MPPED2, MREG, MSH2, MSH6, MTHFD2, MTHFR, MTM1, MTOR, MTPAP, MTRR, MYH10, MYH9, MYO10, MYO18A, MYO1B, MYO1E, MYO1G, MYO3A, MYO6, MYO9B,
NCF1, NDOR1, NLGN4X, NLRP3, NME1, NME2, NME3, NOD2, NOS1, NOS2, NOS3, NOX4, NOX5, NPR3, NQO2, NUDT16, NUMA1, OBSCN, OGT, OPA1, OSBP, OSBPL5, OSBPL8, PACSIN2, PARD3,
PARD3B, PARP14, PARP15, PARP9, PASK, PCK1, PDE10A, PDE11A, PDE2A, PDE4A, PDE4B, PDE4D, PDE5A, PDXK, PGK1, PGK2, PHF12, PHLDA3, PHYH, PIRT, PITPNA, PITPNB, PITPNC1, PITPNM1, PITPNM2,
PLA2G4A, PLA2G4E, PLEKHA1, PLEKHA3, PLEKHA5, PLEKHA8, PLEKHB2, PLEKHF1, PLEKHF2, PLEKHN1, PLPBP, PLTP, PNP, PNPO, POPDC1, POPDC2, POPDC3, POR, PPCDC, PPOX, PPP5C, PRKAG1, PRKAG2, PRKAG3, PRKAR1A,
PRKAR1B, PRKAR2A, PRKAR2B, PSAT1, PXK, PYGL, QDPR, RAB10, RAB11B, RAB12, RAB14, RAB17, RAB18, RAB21, RAB22A, RAB26, RAB27A, RAB27B, RAB28, RAB29, RAB2A, RAB31, RAB35, RAB3B, RAB4A,
RAB5A, RAB5B, RAB5C, RAB7A, RAB8A, RAB8B, RAB9A, RAB9B, RACGAP1, RAG2, RALA, RALB, RAN, RAP1B, RAP2A, RAP2B, RAP2C, RAPGEF2, RAPGEF3, RAPGEF4, RAPGEF6, RASEF, RELA, RERG, RHEB,
RHOT1, RHOT2, RLBP1, RNLS, RPH3A, RRAGC, RRAGD, RRAS, RTBDN, RUBCNL, SAMHD1, SAP30L, SDHA, SDS, SEPTIN12, SESTD1, SH3YL1, SHMT1, SHMT2, SIRT2, SIRT5, SIRT6, SLC19A1, SLC34A2, SLC9A3,
SMPD3, SNX1, SNX12, SNX13, SNX14, SNX16, SNX17, SNX18, SNX19, SNX2, SNX25, SNX27, SNX3, SNX31, SNX33, SNX4, SNX5, SNX8, SNX9, SRP54, SRR, STING1, SYT2, TAP1, TDG,
THNSL2, TIPE3, TRIM23, TRPC1, TRPC3, TRPC4, TRPC5, TRPC6, TRPC7, TRPV1, TTPA, TTPAL, TULP3, UBB, UQCC3, UXS1, WASHC2C, WDPCP, XDH, XPR1, ZC3HAV1, ZFYVE1, ZFYVE16
